# transmembrane protein transporter activity

Organism: Canis lupus familiaris
Source: Gene Ontology annotations
Aspect: molecular function
Evidence codes: IBA biological aspect of ancestor; IEA electronic annotation; IGI genetic interaction

Enables the transfer of a protein from one side of a membrane to the other.

Genes annotated directly (6):
- A0A8I3S5W1: contributes to, IBA
- LOC100855486 (mitochondrial import receptor subunit TOM22 homolog): contributes to, IBA
- SEC61G (SEC61 translocon subunit gamma): enables, IGI with UniProtKB:P35179 PMID:8107851; IEA; IBA
- TIMM22 (translocase of inner mitochondrial membrane 22): enables, IBA; IEA
- TOMM22 (translocase of outer mitochondrial membrane 22): contributes to, IBA
- TOMM70 (translocase of outer mitochondrial membrane 70): contributes to, IBA | enables, IEA

Genes annotated directly: enables, IEA (10):
- A0A8I3MH63
- BLOC1S3 (biogenesis of lysosomal organelles complex 1 subunit 3)
- SEC63 (SEC63 homolog, protein translocation regulator)
- TMED10 (transmembrane p24 trafficking protein 10)
- TOMM20L (translocase of outer mitochondrial membrane 20 like)
- PEX14 (peroxisomal biogenesis factor 14)
- PEX13 (peroxisomal biogenesis factor 13)
- TOMM20 (translocase of outer mitochondrial membrane 20)
- TIMM17A (translocase of inner mitochondrial membrane 17A)
- ABCA1 (ATP binding cassette subfamily A member 1)

Genes annotated directly: enables, IBA (4):
SEC62, SEC61A2, A0A8I3QGS6, SEC61A1

Genes annotated directly: enables, IEA; IBA (4):
- TOMM40L (translocase of outer mitochondrial membrane 40 like)
- TOMM40 (translocase of outer mitochondrial membrane 40)
- LOC119881676 (protein transport protein Sec61 subunit gamma-like)
- TIMM23 (translocase of inner mitochondrial membrane 23)

Further genes annotated to more specific terms (1):
SEC61B

Identifier: GO:0008320
Synonyms: protein transmembrane transporter activity
Parent terms: is a macromolecule transmembrane transporter activity; is a protein transporter activity
Child terms with annotated genes: protein-transporting ATPase activity (1)
